GTEx Thyroid 20-29 vs 50-59
Homo sapiens, Harmonizome dataset GTEx Tissue-Specific Aging Signatures

aging signature described by "GTEx [Tissue] [Background Age] vs [Sample Age]" (Genotype Tissue Expression)

Set type: tissue sample
Association: gene-tissue sample associations by differential expression of gene across tissue samples
Measurement: gene expression by RNA-seq

Increased expression (249):
LIPI, PTCHD4, DAPL1, RORB, EYA4, CACNA1B, HSF4, HSPA1B, STPG2, FAM185A, BMPR1B, EPHA10, POU2AF3, KRABD4, GATA5, ZFHX2, CCDC148, SHROOM1, CEP57L1, MAT1A, SLC2A3, ESR1, HSPA6, PAH, C16orf89,
GDF15, H2BC18, PLEKHB1, FHIP1B, THBS3, SPATA18, MEF2C-AS1, HSPA1A, LRRC37A17P, PCED1A, HSPA7, ZMAT3, PRR29-AS1, ECHDC2, TCIM, DNAJB1, CASP9, NKAIN4, COLCA1, SMOC2, KNDC1, DZIP3, CACNB4, RYR2, SPEF2,
ANKS1B, MAN1C1, ANKRD24, PLCD4, POGZ, ADAMTS13, POLL, LOC100130691, FBXO15, ZNF460, VEPH1, DHX34, SMPD3, TTC14, LINC00174, DOC2A, ANKRD18A, HADHAP1, EFCAB6, LINC02102, CRMP1, RPL4P6, STX16, LMNTD2-AS1, TSPEAR,
NKX2-8, OTOS, PTPRG-AS1, RGS11, CCN1, CCDC154, APBB3, CEROX1, ANKRD37, SOD3, CLIC6, SUMO4, MAP3K12, PKN2-AS1, PPP1R15A, LINC01354, CATIP, COX10-DT, SMIM14-DT, DNAJB4, EGFR-AS1, EPS15L1, CEP162, ODAD2, RANBP10,
SLITRK5, FAM27E3, SEMA4F, LAS1L, CCDC171, EPHA5-AS1, RUFY1-AS1, MYH7B, ERI2, ECRG4, MYCBPAP, SMCO3, DUSP13B, GGA1, SPDYA, ATF3, ZNF528, HYMAI, JUN, CACTIN, CCDC28A-AS1, TRAF3IP2-AS1, ADAM33, LCN12, CPEB1,
AFAP1-AS1, ERC2, ZNF718, TMEM232, RPL13AP12, ZNF780B, PCSK4, USP3-AS1, BHLHE40, MIF4GD-DT, CENPP, SLC25A29, CSAD, MCF2, VN1R108P, ASTN2, INTU, INVS, LRRC37A3, ECM1, DGKB, BHLHE40-AS1, GRIN3B, SLC27A1, KIAA0753,
PCP2, DNAH7, CADM2, MPPED2, GRIP2, CRYGN, UBQLN1-AS1, POT1-AS1, WDFY3-AS2, KAT2A, DM1-AS, TOP1MT, CCDC30, CNGA4, SPTBN4, CEP112, PPM1J, SGIP1, GYS2, ZNF793, MANEAL, C12orf60, ITGA9-AS1, PPP1R3E, C19orf44,
ZEB1-AS1, SPAG8, BRINP1, DNASE1L2, BBS9, GSTM2, CPXM2, SLC25A27, ZFP36, DCT, ZFP62, GABPB2, MIRLET7IHG, ZMAT1, HYDIN, ATP2C2-AS1, TK2, AP3B2, LOC105375166, PREX2, COL22A1, CFAP61, LINC01814, LOC100506235, SLC9A3,
GAMT, TMEM178A, AMT, EPHA6, STC1, SCN2B, TMEM25, SCML2, FOS, LINC00886, DNASE1, PDCD6IP-DT, EPHA5, RCCD1, EDA2R, TBX6, LINC02762, CSP2, RBM19, LOC105370047, FGF9, ULK4, UBE3B, CELF6, MIR3677HG,
PTN, FAS, ERICH2-DT, SLC25A37, DNAJC27-AS1, LMNTD2, CTBP1, DUXAP8, ATP6V1G2, CASC2, FOXP1-DT, NRXN2, CDC20-DT, THBS3-AS1, DGCR11, MELTF-AS1, CHROMR, ANKRD31, SLC6A15, KLHL3, TAS2R19, UBC, NRXN3, PRRT2

Decreased expression (250):
ZNF518B GIMAP6 CLP1 PHETA2 GIMAP7 USP7 GMPS ABT1 AAR2 KTI12 RFLNB HPS6 UBP1 PSMA6 ZNF792 CUTC TUBA1C FAM110D GNPNAT1 NOL11 PLRG1 TRMT10C HMCES RRAGA KDM1A
GIMAP4 RIPK1 TRIM13 INKA2 CSTF1 FEN1 ELOVL1 UBE2J1 TFRC USP10 CCNE1 FAF2 BUD13 PSMD12 BLMH RPUSD2 EPHB4 NUDT19 TRIM24 PSMD11 CNP VIRMA AKAP8 PWP1 CHPF2
POP1 ABRAXAS2 SUPT16H UBASH3B QRICH1 POLR2B COPB2 GIMAP1 C6orf47 MCMBP TUBB4B GPAT4 CIAPIN1 ELOA UBE2K INTS14 LRR1 CCNJ RARS1 ZNF747 RIOK2 WBP1L SMU1 CBX6 ADPRH
DDX28 NUP133 MAD2L1BP ATMIN ECE1 NCOA4 TP53RK DHX8 HYAL1 ID1 MYD88 NRAS RBBP4 RBM15B SSTR2 CDC42 PRDX1 YTHDF2 TUBB CLPX EFTUD2 MOB4 MIF4GD SNIP1 RMP64
FAM43A COP1 FZD10 PSMA4 ZNF629 MIR22HG BAZ1B GLUD2 NANP PRKCH KIAA0232 NKAPL PSMD7 HSPA14 TBK1 RPA1 COA7 KBTBD4 APEX1 C14orf119 PPM1G GSPT2 E2F6 NT5DC2 PSMC1
RRP1B DOLK ALKBH2 UTP3 GALNT2 PSMG1 RBIS C5orf22 POLR3C SPRTN GTF3C4 RRP36 VEGFD COIL CCNYL1 NECTIN1 OPN1SW MRPS22 AXL GIMAP8 PCGF6 KCTD20 TRNAU1AP KEAP1 PPP4R1
EIF4E2 TPP2 EID2 PLAA ACOT9 MRPS18C UQCRFS1 PSMD6 TSKU ZNF587B RANBP17 GYPE SH3GLB1 ENY2 VCP ACAT2 PDHB ZBTB39 BLOC1S3 DNAJC15 NPAT PSMA3 RALGAPB AAGAB MACROH2A1
CPSF3 MRPL46 EIF2S1 MIEF1 KIFBP NIF3L1 PSMA5 GLRX3 LCMT2 IRAK1 TXNRD1 ACTL6A POLR1F CASP2 GSPT1 GSK3B CD300LG MMADHC PRCC ADGRG2 VPS26C DSN1 ZBTB6 SRP72 PSEN1
HK1 UBE2N PSMA2 NIP7 CRISPLD2 DDX1 GAR1 CSTF2T ANKLE2 ILF2 POLR3F OLFM2 GJA4 USP16 TXNDC9 PPP1R8 XPR1 ADAMTS15 BLVRA SZRD1 PSMD13 FBXO38 DIMT1 EPHB2 ASB8
SF3A3 WDR77 ELAC2 SELENOI HEYL OSGIN1 NSMAF CARD6 RTL9 LRRC42 FDPS CNOT11 DUTP6 GSR BCL9 EIF3B MIOS FASTKD5 GRAP GORASP2 TMEM102 NKIRAS2 PPARG SHLD2 ATP6V0A2
